Organism: Macaca mulatta
Source: Gene Ontology annotations
Aspect: molecular function
Evidence codes: IEA electronic annotation; ISS sequence or structural similarity

Genes annotated directly (3):
- TGFB3: enables, IEA; ISS
- TGFB2: enables, ISS; IEA
- TGFB1: enables, IEA; ISS

GO term: type III transforming growth factor beta receptor binding
Binding to a type III transforming growth factor beta receptor.
Identifier: GO:0034714
Synonyms: TGF-beta type III binding; transforming growth factor beta receptor type III binding; type IIII TGF-beta binding
Parent terms: is a transforming growth factor beta receptor binding
